# Leukemia_San

Organism: Homo sapiens
Source: GeneSigDB
Tissue: Leukemia
Study organism: Human
Platform: affy_U133A
Source paper: PMID 18537972, TableS31

TableS3 Total analysis of genes differently expressed between CD34+ cells of CML patients before and after 12 hours 

Genes (694):
ABCC8 ABCD1 ABCD3 ABCF2 AC006370.2 AC007967.3 AC011357.1 AC013461.1 AC016629.2 AC044860.3 AC078937.3 AC104699.1 ACAA2 ACACB ACAP1 ACAT2 ACRV1 ADA2 ADAM12 ADAM22 ADCY1 ADCY8 ADD3 AF011889.2 AFG2B
AGTR2 AIP AKAP3 AL356585.3 ALDH4A1 ALDH5A1 ALDOB ALMS1 ANKRD34C ANKS1B ANXA8 ANXA9 AOX1 AP2A2 AP4S1 APBB2 APLP2 APOL3 APPBP2 AQP4 ARFGAP2 ARFGEF1 ARHGAP24 ARHGDIG ARHGEF10L
ARHGEF12 ARHGEF2 ARHGEF9 ARL3 ARL6IP4 ASB1 ASCL1 ASMT ASPH ATF7IP ATG16L1 ATP10B ATP2A1 ATP5MC2 ATP8A1 ATXN3 AZGP1 B2M BAIAP3 BCAS1 BEST1 BGN BICRAL BMAL2 BMP8B
BPNT2 BRCC3 BRD2 BRINP1 BRMS1 BRS3 BTN3A1 C11orf24 C17orf75 C6orf62 C8G CACNG2 CALD1 CALM1 CAMK2B CAMP CAMSAP1 CARS2 CASP2 CBLN1 CBS CCDC28B CCDC30 CCKBR CCN6
CCNJ CCR2 CCR9 CCT8 CD2BP2 CD36 CD7 CDC14B CDC25A CDC25C CDH20 CDH6 CDIPT CDK16 CDSN CELSR3 CEMP1 CEP164 CEP85 CFTR CHD5 CHD8 CHRNB4 CHST8 CIITA
CLCN5 CLDN14 CLK4 CLUL1 CMKLR2 CNGB1 COA7 COG2 COL11A2 COL1A2 COL5A1 COPZ2 COX7A2P2 CPA4 CPLX3 CR2 CRYBA1 CSF1 CSF2 CTSF CTSO CUX1 CX3CL1 CYB561 CYB5A
CYB5B CYLC2 CYP2B6 CYP2F2P CYP3A4 CYP3A43 CYP3A5 CYP3A7 DAPK2 DAZ4 DAZAP2 DBH DBP DCP2 DDX18 DDX19A DDX28 DDX52 DEPDC5 DESI1 DET1 DGCR2 DGKD DHRS4L2 DHX34
DHX35 DLGAP2 DNAI2 DNAJA1 DNAJC22 DPY19L1 DRC3 DSPP DTX3 DUOX1 DUS4L E2F3 EDIL3 EDRF1 EFHC2 EFS EGF EGFR EIF2S1 EIF4G3 EIF5B ELAVL3 ELF3 ELF4 ELK1
ELK3 EPHB3 EPRS1 ERG28 ESF1 ESM1 ETV2 EXOC7 EXOG EXOSC7 EYA1 F12 FABP6 FAM120A FAM163A FAP FASTK FASTKD2 FBLN1 FETUB FLOT1 FLT3LG FNDC8 FNIP1 FOLR1
FOSL2 FOXA2 FOXJ1 FOXRED2 FXYD5 FXYD7 FZD5 GAB2 GABRD GALNS GAP43 GART GCDH GCFC2 GDF10 GFRA1 GGA3 GID4 GLE1 GLRX3 GNRH1 GOLGA8IP GOLGB1 GPR15 GPR157
GPX2 GRB14 GRK4 GRK5 GRM2 GTPBP3 GTPBP4 HAAO HAGH HBP1 HCFC1R1 HDAC4 HECTD4 HIP1R HIPK2 HLA-DOA HLA-E HMGCL HMGCS1 HMGCS2 HNMT HPCAL1 HRAS HS2ST1 HSD17B6
HSP90AA1 HSPE1 IFNA17 IFNAR2 IFT54 IGF1R IKBKE IL16 IL5RA ILKAP ILRUN IMPDH1 INPP5B INPPL1 IPO7 IQCE IRX5 ITFG1 ITGB5 ITPR3 ITSN2 Jose-Eneriz08_772genes KAT5 KAT6A KATNBL1
KCND1 KCNE4 KCNH4 KCNV2 KDELR2 KDM4B KHDRBS1 KIF3B KIRREL1 KLF12 KLF15 KPNB1 KRT15 LARP6 LDHC LIG3 LMF2 LMTK2 LORICRIN LPIN2 LSM12 LYVE1 LZTS1 MACF1 MAML1
MANBA MAP1A MAP2K2 MAP7D3 MAP9 MAPKAP1 MAS1 MCF2 MCM3AP MCM3AP-AS1 MDK MEAK7 MED12 MED13L MED16 MEMO1 METAP2 METTL22 MIIP MMP23B MMP26 MNAT1 MRPL15 MRPL17 MRPL28
MRPL33 MRPL46 MRPS28 MS4A1 MSH6 MSR1 MTAP MTFR1 MTM1 MTMR7 MTRF1L MYB MYCNOS MYH8 MYL2 N4BP2L1 NAAA NALF2 NAT2 NAT8 NAV2 NCAPH NCBP1 NCKAP1L NDST4
NDUFA5 NEB NF1 NF2 NFASC NFKB2 NIP7 NIPA2 NOL7 NOP16 NPEPL1 NPHS1 NPR3 NR0B1 NR4A3 NRAP NRXN1 NT5DC3 NTRK3 NUDT11 NUP62 OAS1 OBI1 OPA3 OPRM1
OS9 OSBPL10 OSGIN1 OXA1L P2RX2 P3H2 PACRG PAFAH2 PAH PALLD PALMD PAPPA PAX4 PBRM1 PCDHB1 PCGF1 PCGF2 PCYT1B PDCD1 PDLIM7 PDSS1 PGK1 PHB1 PHF20 PHF20L1
PHLPP2 PIGO PIK3R1 PINK1 PKP2 PLAAT2 PLCH1 PLEKHA6 PLG PNLIPRP1 PNN PNO1 POLA2 POLG POLR1G POLR2D POLR2L POLR3G POP1 POU2F2 POU3F3 PPAT PPIP5K1 PPP1R1A PPP2R3A
PPP2R5A PPP3CC PPP6R2 PRIM2 PRKAR2A PRNP PRSS2 PRSS3 PSCA PSMC1 PSMD14 PSMD3 PSME3 PTGES PTH2R PTN PTPN11 PTPN18 PTPRF PTPRJ PURA PVR R3HDM2 RAB35 RAB3GAP1
RAB40C RABEP1 RABGAP1 RABL6 RAD54B RADX RAE1 RALGAPA1 RALGAPB RAP1A RASGRF1 RASL11B RASSF1 RBFA RBM12B-AS1 RCAN1 REPIN1 RFC2 RGS14 RGS5 RIOX2 RNASEH1 RNF10 RNF114 RNF5P1
RNGTT RO60 RP1-181J22.1 RP11-523D22.1 RP11-645C24.2 RP3-406C18.2 RP3-470B24.5 RP4-775C13.1 RPA1 RPLP2 RPS2 RRAD RREB1 RRP7A RS1 RUBCNL RUNX1 RXYLT1 SARDH SART3 SATB1 SCAF11 SCAPER SCN4A SELE
SEMA4F SEMA6A SEMG2 SETD2 SETD6 SFRP1 SFTPB SH2D2A SIK3 SIPA1L3 SLBP SLC10A3 SLC11A1 SLC1A5 SLC22A6 SLC22A7 SLC22A8 SLC25A10 SLC25A14 SLC27A3 SLC35F5 SLC44A4 SLC48A1 SLCO2A1 SLIRP
SMARCB1 SMC3 SMPD1 SMPD2 SMS SNORD14C SNRPA1 SNRPF SNX27 SOCS1 SOCS6 SOS2 SOX11 SPARCL1 SPIN1 SPIN2A SPRED2 SPRR3 SPSB3 SPTAN1 SRCAP SRRM1 SRSF1 SRSF10 SRSF2
SRSF8 SSTR2 SSX2B SSX4B ST6GALNAC4 ST6GALNAC5 ST7L STAP2 STATH STIP1 STX17 SUGP2 SULT2B1 SUMO3 SUPT20H SYNCRIP SYNJ2 SYT13 SYT5 TAF6L TARDBP TAS2R10 TATDN2 TAX1BP1 TBC1D22A
TBC1D29P TBCC TCAP TCF7 TEC TEK TELO2 TGFB2 TGFBR3 THOC2 TIMM17A TIMM44 TIPIN TJAP1 TJP2 TK2 TKFC TMA16 TMEM209 TMEM222 TMEM59 TMEM94 TMPRSS3 TMPRSS5 TMX4
TNP2 TNPO2 TOX4 TP53I11 TP63 TRA2B TRIM26 TRIM68 TRIO TRPM1 TSNAXIP1 TSPAN6 TSR1 TSSK2 TUBB4A TUBG1 TUT1 TXNDC5 UBIAD1 UBL3 UBR4 UBTD1 UCKL1 UIMC1 UPF1
USP48 UTP25 UTRN UTS2 VAMP4 VAT1 VAV3 VCPIP1 VPS35L WASHC3 WASL WDR12 WDR43 WDR45 WDR77 WIPF2 WWC2 XPO4 Z83844.2 ZBTB5 ZER1 ZFPM2 ZFYVE21 ZMYND10 ZNF134
ZNF135 ZNF180 ZNF207 ZNF215 ZNF235 ZNF236 ZNF281 ZNF37BP ZNF391 ZNF407 ZNF45 ZNF512B ZNF589 ZNF671 ZNF749 ZNF79 ZNRF4 ZSCAN12 ZSWIM8
